# IGF1 (insulin like growth factor 1)

Organism: Homo sapiens
Source: LncTarD

Negatively regulated targets (2):
- CRNDE (colorectal neoplasia differentially expressed): Colorectal cancer, metabolic process(+); PMID 24184209
- SNHG7 (small nucleolar RNA host gene 7): Breast cancer, transcriptional regulation, cell proliferation(+); PMID 32444795
